# hsa-miR-199b-5p

Organism: Homo sapiens
Source: miRecords validated targets

Validated targets (4):
- AXL (AXL receptor tyrosine kinase): PMID 21317930
- DYRK1A (dual specificity tyrosine phosphorylation regulated kinase 1A): PMID 21102440
- LAMC2 (laminin subunit gamma 2): PMID 15131085
- SET (SET nuclear proto-oncogene): PMID 19900756
